Organism: Xenopus laevis
Source: Xenbase phenotype annotations

Genes whose perturbation gives this phenotype (6):
- bmpr1a.L (bone morphogenetic protein receptor type 1A L homeolog): mRNA injection PMID:26244992
- bmpr1a.S (bone morphogenetic protein receptor type 1A S homeolog): mRNA injection PMID:26244992
- pnhd.L (pinhead L homeolog): mRNA injection PMID:14745953
- pnhd.S (pinhead S homeolog): mRNA injection PMID:14745953
- tbxt.L (T-box transcription factor Tr L homeolog): mRNA injection PMID:22813747
- tbxt.S (T-box transcription factor T S homeolog): mRNA injection PMID:22813747

Phenotype: abnormally anterioralized embryo
Abnormal(ly) anteriorized of embryo (Temporary definition).
Identifier: XPO:0115383
